Disease: Temple syndrome due to paternal 14q32.2 microdeletion
Species: Homo sapiens
Database: Orphanet rare diseases and associated genes
Identifier: ORPHA:254525
Parent terms: is a Temple syndrome; is a Partial deletion of the long arm of chromosome 14 syndrome

Associated genes (3):
- DLK1 (delta like non-canonical Notch ligand 1): role in the phenotype, PMID:18176563
- MEG3 (maternally expressed 3): role in the phenotype, PMID:18176563 PMID:24801763
- RTL1 (retrotransposon Gag like 1): role in the phenotype, PMID:18176563
